hematopoietic cell line
Homo sapiens, Harmonizome dataset TISSUES Experimental Tissue Protein Expression Evidence Scores

Set type: tissue
Association: protein-tissue associations by integrating evidence from experimental studies
Measurement: association by data aggregation

Genes (85):
- RPL30 (ribosomal protein L30)
- ARHGDIB (Rho GDP dissociation inhibitor beta)
- RPL36A (ribosomal protein L36a)
- EEF2 (eukaryotic translation elongation factor 2)
- RPS13 (ribosomal protein S13)
- RPS11 (ribosomal protein S11)
- RPS16 (ribosomal protein S16)
- RPS15 (ribosomal protein S15)
- RPS19 (ribosomal protein S19)
- TMA7 (translation machinery associated 7 homolog)
- LDHA (lactate dehydrogenase A)
- RPL41 (ribosomal protein L41)
- RPL27A (ribosomal protein L27a)
- RPLP2 (ribosomal protein lateral stalk subunit P2)
- RPLP1 (ribosomal protein lateral stalk subunit P1)
- RPLP0 (ribosomal protein lateral stalk subunit P0)
- NUP210L (nucleoporin 210 like)
- PCLAF (PCNA clamp associated factor)
- RPS15A (ribosomal protein S15a)
- NPM1 (nucleophosmin 1)
- RPS18 (ribosomal protein S18)
- TMSB4XP8 (TMSB4X pseudogene 8)
- RPS5 (ribosomal protein S5)
- RPS9 (ribosomal protein S9)
- RPS8 (ribosomal protein S8)
- RPL28 (ribosomal protein L28)
- RPL24 (ribosomal protein L24)
- RPL27 (ribosomal protein L27)
- RPL23 (ribosomal protein L23)
- TPT1 (tumor protein, translationally-controlled 1)
- RPS6 (ribosomal protein S6)
- RPS7 (ribosomal protein S7)
- SLC25A5 (solute carrier family 25 member 5)
- RPL14 (ribosomal protein L14)
- RPL11 (ribosomal protein L11)
- RPL19 (ribosomal protein L19)
- PLEKHA7 (pleckstrin homology domain containing A7)
- FAU (FAU ubiquitin like and ribosomal protein S30 fusion)
- HNRNPA2B1 (heterogeneous nuclear ribonucleoprotein A2/B1)
- CCND3 (cyclin D3)
- RPS27A (ribosomal protein S27a)
- RPL10A (ribosomal protein L10a)
- RPL32 (ribosomal protein L32)
- CALM2 (calmodulin 2)
- RPS23 (ribosomal protein S23)
- RPS21 (ribosomal protein S21)
- RPS28 (ribosomal protein S28)
- RPS29 (ribosomal protein S29)
- TMSB4X (thymosin beta 4 X-linked)
- RPL8 (ribosomal protein L8)
- RPL9 (ribosomal protein L9)
- RPL6 (ribosomal protein L6)
- RPS25 (ribosomal protein S25)
- RPS24 (ribosomal protein S24)
- ANP32B (acidic nuclear phosphoprotein 32 family member B)
- RPL17P9 (ribosomal protein L17 pseudogene 9)
- RPL18A (ribosomal protein L18a)
- SNRPD2 (small nuclear ribonucleoprotein D2 polypeptide)
- TRBC1 (T cell receptor beta constant 1)
- TRBC2 (T cell receptor beta constant 2)
- YBX1 (Y-box binding protein 1)
- UBA52 (ubiquitin A-52 residue ribosomal protein fusion product 1)
- RPL37A (ribosomal protein L37a)
- RPL4 (ribosomal protein L4)
- RPL5 (ribosomal protein L5)
- CHCHD2P9 (coiled-coil-helix-coiled-coil-helix domain containing 2 pseudogene 9)
- EEF1B2 (eukaryotic translation elongation factor 1 beta 2)
- RBFOX2 (RNA binding fox-1 homolog 2)
- RPL37 (ribosomal protein L37)
- EIF1 (eukaryotic translation initiation factor 1)
- RPS3A (ribosomal protein S3A)
- KIF23 (kinesin family member 23)
- RPL39 (ribosomal protein L39)
- EIF3L (eukaryotic translation initiation factor 3 subunit L)
- LONP1 (lon peptidase 1, mitochondrial)
- NONO (non-POU domain containing octamer binding)
- NOP53 (NOP53 ribosome biogenesis factor)
- RACK1 (receptor for activated C kinase 1)
- B2M (beta-2-microglobulin)
- H3-5 (H3.5 histone)
- H2AZ1 (H2A.Z variant histone 1)
- TMSB10 (thymosin beta 10)
- UBB (ubiquitin B)
- UBC (ubiquitin C)
- RPL34 (ribosomal protein L34)
